Organism: Mus musculus
Source: MSigDB 2026.2.Mm, Mammalian Phenotype Ontology

Members (188):
Tet1, Syce2, Mos, Fshr, Exosc10, Rad21l, Syce1, Dicer1, Zc3hc1, Elavl2, Nbn, Padi6, Zar1, Lhb, Sohlh1, Tgfbr3l, Stag3, Prr19, Mad2l2, Rspo1, Lfng, Casp2, Usp1, Sh2b1, Npm2,
Trp73, Terb1, Cdc25b, Trim37, Ube2s, Fancl, Kif18a, Zp3, Spo11, Mcmdc2, Lmna, Bcl2, Kit, Meiosin, Rec114, Pabpn1l, Sycp2l, Scarb1, Ambp, Foxc1, Lhx8, Mcm9, Gpr3, Sun1, Hsf1,
Cks2, Brwd1, Smc1b, Exo1, Meikin, Prdm1, Tent5b, Syce3, Dnmt3l, Terc, Sycp3, Sycp2, Sox3, Adrm1, Inha, Ptger2, Rnf114, Fmn2, Tbpl2, Prdm9, Msh4, Bmp15, Pabpc1l, Mei1, Ubb,
Foxo3, Marf1, Kitl, Fbxo43, Sohlh2, Mlh1, Tex12, Hormad2, Ddx4, Wnt4, Tm9sf5, Trip13, Eef2k, Ankrd31, Gdf9, Nobox, Nos3, Kash5, Rbm46, Zfp296, Pde3a, Dmc1, Spata22, Fancc, Lsm14b,
1700028K03Rik, Cdc23, Cpeb1, Irs2, Meioc, Majin, Cdk5rap2, Npr2, Clpp, Mcm8, Zp1, Hsf2bp, Spidr, Nemp1, Morc2b, Wdr62, Spdya, Zcwpw1, Atr, Cenpv, Kdm3b, Fetub, Cep250, Ccnb1ip1, Oca2,
Spin1, Lepr, Taf4b, Cep63, Peg3, Slx4, Ybx2, Zar1l, Patl2, Wdr48, Ranbp9, Rad51c, Nppc, Rnf111, Misfadt, Dnd1, 4930447C04Rik, Cntd1, Nlrp4f, Meiob, Cdc20, Pepd, Uchl1, Bmi1, Cd9,
Zfx, Rad21, Msh5, Thumpd1, Stra8, Gja4, Cdk2, Akap1, Hsf2, Fmr1, mt-Tk, Hmmr, Redic1, Zp2, C1galt1, Lin28a, Fads2, Tdrd1, Immp2l, Terb2, Atm, Smarcad1, Mlh3, Zcchc8, Prlr,
Vrk1, Hormad1, Sgo2a, Nrip1, Ythdc2, Figla, Chd9, Ube3a, Rec8, Nlrp2, Ccnb3, Hfm1, Clspn

Gene set: MP_ABNORMAL_OOGENESIS
atypical formation or failure to form the female germ cells
Exact source: MP:0001931
